RIPK1 (receptor interacting serine/threonine kinase 1)
Homo sapiens, KEA3, prePPI library

Content: binding partners predicted by PrePPI

Interacting proteins (958):
GRK2, LTA, PKN3, MAVS, OBSCN, BIRC6, EPHA2, TNK1, CRK, MATK, ULK2, SCYL1, PSEN1, OPRD1, KDM1A, RTN4, STAT6, FEM1C, RB1, RNF8, CHEK2, MAPK8, PIK3CA, BARD1, RPS6KA3,
MAP2K4, STK4, IBTK, SLK, CDC42BPA, MADD, DUSP16, IRAK3, RET, EPHA4, HSPA4, CASP6, HMGB1, IL6ST, CARD6, RPS27L, ERC1, JUNB, BMPR1A, HEXIM1, DUSP4, TRAFD1, MAP3K20, RCN2, GSS,
TERF1, CAMK2A, EPB41L5, NOD1, RIPK2, ACD, ADORA2A, SYNJ1, TAF1, CSNK1G2, EDA2R, IL6R, ADAM10, STK33, FASLG, SMAD1, SNCA, TP53BP2, MARK3, CSNK1E, TRIB2, NRBP2, SGK1, GSK3B, TGFBR1,
MYLK2, PPP2CA, CXCR4, ESR1, CCNY, TMEM9B, KHDRBS1, MAPKAPK2, CDK7, CDK9, PPP3R1, FLNA, MAPK1, SMAD4, ZFAND5, HIPK4, DYRK2, CTNNB1, YOD1, KITLG, CASP2, LRP1, FGFR4, PELI1, MAPK15,
RAD50, CLK3, JAK2, CSK, USP4, JPH2, CCNK, NOD2, OXSR1, ZDHHC13, BIRC3, CAMK2D, ERBB2, ARRB1, PRKAG2, POMK, YWHAG, AMH, PRDX3, RPS6KC1, LGALS9, PSKH2, SELE, JUN, PSME3,
ARHGEF18, MAPK8IP3, ROMO1, PIK3R4, TLR4, B2M, YES1, YWHAZ, MAP4K1, BRD4, TAB2, SNIP1, LASP1, PRKG1, MKNK2, SLC20A1, NPM1, MPV17, PRKACA, MIER1, STIM2, RPS6KA5, PRKAR1A, KLHL20, LIMK1,
TSSK1B, MAP3K1, CALU, BCL3, MAP3K10, EPHA1, LIFR, JPH4, MET, MAPK14, HCLS1, SORBS3, XIAP, TXK, PTEN, HCK, STK38, CAT, PKD2, CBL, HSPA5, CCDC50, DAPK3, UBC, PTPN1,
APOA4, ADRB2, ACVRL1, PIM2, ACTN4, FOSL1, WWP2, RAC1, AXIN1, MID1, AR, RPS6KA2, PLK2, NRBP1, RNF216, DYRK1B, IKBKE, ROR1, SIK2, GRK4, ICAM1, S100A13, PAK5, PLK3, MAPK9,
NUB1, HDAC2, GOLT1B, HHEX, CAMP, CASP1, SMAD7, MAP2K6, MTOR, C5AR1, CDC27, CARD11, MEX3B, S100B, PLK4, DUSP3, CD28, OTUD1, VAPA, HDAC3, TNFSF11, ZAP70, PKN2, BIRC2, EPHA5,
PYDC1, BAD, SLC44A2, F2R, AIDA, PLCG2, P2RY2, VRK2, CTCF, PAK4, CDKN1A, TLR2, PSMD1, IL1A, LIMK2, TRIO, IRAK4, BCL10, SFPQ, ROR2, PDCD4, PGGT1B, TNKS, EP300, CYP27B1,
TLK2, PIK3R1, NBN, PRKCQ, EPHB4, MAP2K5, GIT2, EDN1, PIK3CB, STAT5A, RBL1, EIF4B, MAP2K3, SHISA5, TNFRSF8, IFI27, CDKL2, RPS6KB1, CDC42BPB, TRIM21, SLC9A1, MAP2K2, TRAF4, DAPK2, SOS2,
ACVR2B, MAPK6, TUBB4A, UBE3A, BIRC7, ITCH, FGFR3, CDK4, CDK18, RIOK1, ITGB2, CLCF1, SNRK, FRK, HERC2, MMP3, CAMK1, NUAK1, SGK3, PDGFRA, USP2, SCYL3, ULK1, EGFR, NCF1B,
TCF7L2, PPP2R1A, FKBP1A, EIF2AK3, AATF, TIMM50, TNFAIP3, MAPRE1, PML, WNK2, PTK2B, MAP3K11, UHMK1, PRKCD, CSNK2A2, GRK1, NLK, ITK, RIGI, RBM5, CAV1, MAK, CCL2, FGFR2, SERBP1,
MAST4, SOCS3, VRK1, CXCL16, BTK, PSMD10, BCL2L1, RPL23, PIM1, CDK13, PIM3, KLF6, RIPK1, MAST2, TEX14, MAPK7, NEK2, CCNA2, ECT2, TRAF5, CFTR, RB1CC1, KLF2, STK25, DDX3X,
BLK, CSNK1A1, BABAM2, TSC2, CDIP1, HDAC5, ITGB3, ARRB2, PSMD4, BRAF, CDK10, JAK3, CCL5, SRPK2, STK32B, RNF11, TGFBR2, FOS, CYBA, BID, TLR6, SH2D3C, PRKD3, BTRC, NHERF1,
PTPRF, ROCK1, CCND3, AP1M2, SLC30A1, CDK5, VRK3, CCND1, GSK3A, SNX6, TGM2, SOCS5, CYLD, BRCA1, RPS6KA1, MLF1, NFKBID, TEC, RNF25, BCOR, JPH1, CLK2, HIPK3, CRACR2A, PDPK1,
JPH3, IL2RB, SOD2, TNK2, KIT, ZDHHC17, CTR9, CILK1, UACA, NFKBIB, AP2A2, ACVR1, YWHAQ, RAD23B, CSNK1G3, MAP3K7, TRAF3IP2, RBPMS, MAPK8IP2, RPS6KA4, DRD2, LMTK2, FES, FAF1, DUSP10,
PHKG1, LCK, MAP4K4, LATS2, FER, PLA2G1B, NIM1K, PIDD1, NCOA3, PAK2, VAV1, CCM2, FAS, TRAF3, MAPKAPK5, SRPK1, PAK3, NUAK2, TEK, BAG3, LITAF, TNFRSF1B, FLT3, TFG, MAP3K14,
STAR, TRIM38, TRPM7, PHIP, SH3GLB1, CDK16, DYNLL1, HMGB2, CYB5R4, PLK1, IL1B, NOTCH2, PRKCG, MAP3K6, MAPK8IP1, APOL3, ATG5, MAP3K21, HACD3, VAV2, CASP10, IRF4, SOS1, VCP, ERN2,
TUBB, TICAM1, PLS3, SART1, ERN1, AXL, NOXO1, STRADB, SLC25A5, MAPK10, MAP4K3, CUL4A, MAP3K9, TXNDC17, RNF31, FKBP1B, RICTOR, PRKAR1B, HSPA9, CAMK2G, SQSTM1, TNFAIP8, CCND2, CHUK, FOXO1,
FLT1, S100A7, DBNL, WLS, SESTD1, RYK, NCF2, MERTK, PRKAR2A, PHKG2, NEK10, CDK8, TANK, CD86, GHR, EEF1D, TBCK, ACVR1C, SMARCA4, RNF168, ARAF, CALD1, DNAJA1, DDOST, PRKAG1,
CDK6, MEN1, TNFRSF11A, MTDH, FGD4, NCOR1, SH2D3A, TSSK6, PRKCA, MDFIC, NTRK3, SMURF1, LRRK1, NEK6, NEK1, FYN, CLK4, CDK17, MIB2, EPHA3, AURKC, NEK3, UBQLN1, RBL2, NFKB1,
PRKCB, STK35, YWHAB, ROCK2, SH3RF1, CRADD, RHOA, HDAC4, MYD88, FADD, STAT4, AKT1, PEA15, SIVA1, STK40, IRAK1, NLRC3, EDA, SIRT2, CATSPER1, USP21, KALRN, THOC1, TNFRSF10A, MAP4K2,
MLKL, TRIB1, DAXX, GAB2, H2AX, GPS2, ADNP, LRRK2, DUOX1, ARHGEF6, CDKN2B, ATM, MUL1, IGBP1, NFKBIA, XPO1, RTKN, STAT2, TLR3, FOXM1, ILK, PRKG2, TESK2, DEDD2, NEK7,
CDKN2A, AZI2, PON1, CCNT1, GRK6, HIPK2, HGF, TSSK3, DPF2, ERRFI1, NKX2-5, GRK5, MAP2K1, CFLAR, JMY, RASA1, BUB1B, ZBP1, STAT5B, MDFI, DCLK1, CAMKK2, UBE2V1, UBE2V2, PAK1,
IGF1R, BTG2, EGF, TRADD, INPPL1, CHEK1, PRKCI, CLK1, PRKACB, CASP4, NDFIP2, JAK1, IFNAR1, SMAD3, RAF1, PRKD1, STK32C, SPHK1, TLK1, RARA, DAB2IP, MCL1, PKN1, OGA, ACP5,
MARK2, AGGF1, CEBPA, NEK4, CALCOCO2, PRKAB1, RPS6KB2, TRAF1, TRPC4AP, DEDD, MAP4K5, GRB2, NEK11, CCNG1, NOXA1, ACVR1B, PRKN, DAPK1, SMAD2, WASHC2C, SOCS1, SIRT1, STK17B, RAC2, HBEGF,
NUMBL, TTK, MAP3K13, PINK1, SIN3A, PSKH1, MALT1, RGS3, PTK6, G3BP2, CDK2, DDX42, NCK2, STAT3, ALK, CCNE1, PRKCE, HMOX1, TNFRSF25, AGER, PXDN, STIM1, NR3C1, RSF1, INSRR,
HDAC1, PRKAA1, PPARG, OPA1, NCF1, FLT4, DYRK1A, ETS1, EPB41, FCER1A, SUMO2, PRKCH, PRP4K, KDR, LMTK3, GTF2H1, CX3CL1, CUL1, CARD8, TNFSF10, CCNB1, MOK, CASP8AP2, HSPA8, TAOK3,
PIK3R2, PF4, TAOK2, REL, AKT3, WASHC2A, PDZK1, MAP3K12, COPB1, VARS1, PAX4, TGFB1, CREB1, MAP3K4, TMEM123, CSF1R, STAT1, KRCC1, ZEB2, PTPRC, RIPK3, GRB10, LMTK1, CDK5R1, FEM1A,
TNF, SUMO1, FEM1B, CD8A, CCNT2, MAP3K5, PRKD2, ESYT2, NTAN1, IKBKB, CDC42EP5, LRPAP1, PYCARD, AGT, CSNK1G1, CD44, DUSP1, HGS, IL6, TBK1, TNIP2, BAG4, PPARGC1A, BMX, PPM1A,
GNAI2, TNFRSF10B, LIG4, STK17A, USP7, RHOC, AKT2, CAD, ABL2, UBD, HSP90AA1, ADM, EPHA7, AP2A1, STK24, TAOK1, SIK1, TAX1BP1, NTRK1, CASP8, PXK, MAP3K3, ITSN1, SEC61A1, CD74,
PTK2, MAPK13, SRF, CSF2RB, FGR, NCK1, COMMD7, S100A12, GJA1, RNF41, PRKCZ, NPY5R, GOLGA4, CTSB, PPP3CC, SYNGR3, CDC37, SHC1, CSNK1D, CSNK2A3, S100A4, HSP90AB1, CD81, ERBB4, TNFRSF1A,
OSMR, RELA, PRDX1, UIMC1, BCL2L11, ACVR2A, VAV3, NOTCH1, TSSK4, NDUFS4, NTRK2, ERBB3, TRAF6, STK38L, HIPK1, IRAK2, DDR1, ELAVL1, SRC, SON, SYK, FGL1, MINK1, ATR, DDR2,
HIF1A, STK3, MAPK3, CAMK2B, MARK4, TP53, ADIPOQ, ASAP1, PDCD10, EPHB3, CLIP3, THBS1, GCH1, AKTIP, PPP1R12A, EIF2S1, SLC25A4, ADD1, YWHAE, TNIK, BCL2, MRE11, ENG, HOMER1, PGAM5,
DAG1, APC, TP73, LYN, TRAF2, CANT1, NEDD4, NEK5, UBE2N, SOCS2, CRKL, KRAS, RFFL, MAP2K7, SCYL2, PRKX, MDM2, AURKA, EIF2AK2, CSNK2A1, ULK4, STK11, CASP3, PEAK1, CDK12,
CSNK2B, ATP7A, ADAM9, ANXA1, CDKL5, INSR, TRIB3, CAMK1D, PRDX2, SH2B2, BCLAF1, APP, SFN, SIK3, STRADA, CCR1, BAG5, SP100, MASTL, BMPR2, ABI1, TRIM13, ERCC6, SLC25A24, HDAC6,
HSP90B1, FTH1, AAK1, AURKB, PAK6, IKBKG, ABL1, FGFR1, TRIM28, STK36, LATS1, NCSTN, MAP3K2, ACTG1, HSPA1L, MAP3K8, RBCK1, YWHAH, RIOK3, NDFIP1, PTPN11, MYO3A, CNKSR3, NIBAN1, NEK9,
OPTN, CDK1, ARHGEF2, IL1RAPL1, MKNK1, EIF2AK1, PDGFRB, FRS2
